Structure: anterior oblique muscle
Species: Caenorhabditis elegans
Database: Alliance of Genome Resources curated wild-type expression
Description: specialized muscle in the male.
Identifier: WBbt:0005822
Parent terms: is a oblique male muscle

Genes expressed here (12):
- acr-16 (Acetylcholine receptor subunit alpha-type acr-16): (Nematoda Life Stage, in situ reporter) PMID:21423722
- cysl-1 (Cysteine synthase 1): (Nematoda Life Stage, in situ reporter) PMID:22405203
- egl-5 (Homeobox protein egl-5): (Nematoda Life Stage, immunohistochemistry) PMID:10049576
- etr-1 (RRM domain-containing protein): (Nematoda Life Stage, in situ reporter) PMID:10556089
- gsa-1 (Guanine nucleotide-binding protein G(s) subunit alpha): (Nematoda Life Stage, in situ reporter) PMID:9272860
- lev-11 (Levamisole resistant protein 11;Tropomyosin;Tropomyosin isoforms a/b/d/f;Tropomyosin isoforms c/e): (Nematoda Life Stage, in situ reporter) PMID:7666414
- plx-1 (Sema domain-containing protein): (Nematoda Life Stage, in situ reporter) PMID:15073148
- rig-6 (Contactin rig-6): (Nematoda Life Stage, in situ reporter) PMID:23123963
- smp-1 (Sema domain-containing protein;Semaphorin-1A): (Nematoda Life Stage, in situ reporter) PMID:11959817
- tni-3 (Troponin I 3): (Nematoda Life Stage, RNA in situ) PMID:14747334
- unc-45 (UNC-45/Cro1/She4 central domain-containing protein): (Nematoda Life Stage, in situ reporter) PMID:10648570
- unc-7 (Innexin;Innexin unc-7): (Nematoda Life Stage, in situ reporter) PMID:26156999
